microRNA set: positive regulation of timing of catagen (GO:0051795)
Species: Rattus norvegicus
Database: miEAA, GO Annotations indirect mature

microRNAs (1):
rno-miR-200a-3p
